# GO0045892 negative regulation of transcription dna dependent

Organism: Homo sapiens
Source: miEAA, miRWalk GO mature

microRNAs (255):
hsa-let-7a-3p, hsa-let-7a-5p, hsa-let-7b, hsa-let-7b-5p, hsa-let-7c, hsa-let-7c-5p, hsa-let-7d-5p, hsa-let-7e, hsa-let-7e-5p, hsa-let-7f-5p, hsa-let-7g, hsa-let-7g-3p, hsa-let-7g-5p, hsa-let-7i-5p, hsa-miR-1-3p, hsa-miR-100-5p, hsa-miR-101-3p, hsa-miR-103a-3p, hsa-miR-106a-5p, hsa-miR-106b-3p, hsa-miR-106b-5p, hsa-miR-107, hsa-miR-10a-3p, hsa-miR-10a-5p, hsa-miR-10b-5p,
hsa-miR-122-5p, hsa-miR-1226-3p, hsa-miR-1229-3p, hsa-miR-1236-3p, hsa-miR-124-3p, hsa-miR-125a-5p, hsa-miR-125b-5p, hsa-miR-126-3p, hsa-miR-1260b, hsa-miR-127-3p, hsa-miR-128-3p, hsa-miR-1285-3p, hsa-miR-129-5p, hsa-miR-1292-5p, hsa-miR-1296-5p, hsa-miR-1301-3p, hsa-miR-1307-3p, hsa-miR-130a-3p, hsa-miR-130b-3p, hsa-miR-130b-5p, hsa-miR-132-3p, hsa-miR-133a-3p, hsa-miR-133b, hsa-miR-134-5p, hsa-miR-135b-5p,
hsa-miR-137-3p, hsa-miR-138-5p, hsa-miR-140-3p, hsa-miR-140-5p, hsa-miR-141-3p, hsa-miR-143-3p, hsa-miR-144-3p, hsa-miR-145-5p, hsa-miR-146a-5p, hsa-miR-146b-3p, hsa-miR-146b-5p, hsa-miR-148a-3p, hsa-miR-148b-3p, hsa-miR-149-3p, hsa-miR-149-5p, hsa-miR-150-5p, hsa-miR-151a-5p, hsa-miR-153-3p, hsa-miR-155-5p, hsa-miR-15a-5p, hsa-miR-15b-5p, hsa-miR-16-5p, hsa-miR-17-3p, hsa-miR-17-5p, hsa-miR-181a-5p,
hsa-miR-181b-5p, hsa-miR-181c-5p, hsa-miR-181d-5p, hsa-miR-182-5p, hsa-miR-183-5p, hsa-miR-185-5p, hsa-miR-186-5p, hsa-miR-188-5p, hsa-miR-18a-3p, hsa-miR-18a-5p, hsa-miR-18b-5p, hsa-miR-190a-5p, hsa-miR-191-5p, hsa-miR-1910-5p, hsa-miR-192-5p, hsa-miR-193b-3p, hsa-miR-194-5p, hsa-miR-195-5p, hsa-miR-196a-5p, hsa-miR-196b-5p, hsa-miR-197-3p, hsa-miR-198, hsa-miR-199a-3p, hsa-miR-199a-5p, hsa-miR-199b-5p,
hsa-miR-19a-3p, hsa-miR-19b-3p, hsa-miR-200a-3p, hsa-miR-200b-3p, hsa-miR-200c-3p, hsa-miR-203a-3p, hsa-miR-204-5p, hsa-miR-205-5p, hsa-miR-20a-5p, hsa-miR-20b-5p, hsa-miR-21-5p, hsa-miR-210-3p, hsa-miR-212-3p, hsa-miR-214-3p, hsa-miR-215-5p, hsa-miR-216a-5p, hsa-miR-217-5p, hsa-miR-218-5p, hsa-miR-22-3p, hsa-miR-22-5p, hsa-miR-221-3p, hsa-miR-222-3p, hsa-miR-223-3p, hsa-miR-224-5p, hsa-miR-23a-3p,
hsa-miR-23b-3p, hsa-miR-23b-5p, hsa-miR-24-3p, hsa-miR-25-3p, hsa-miR-26a-5p, hsa-miR-26b-5p, hsa-miR-27a-3p, hsa-miR-27b-3p, hsa-miR-28-3p, hsa-miR-28-5p, hsa-miR-296-3p, hsa-miR-296-5p, hsa-miR-29a-3p, hsa-miR-29b-3p, hsa-miR-29c-3p, hsa-miR-301a-3p, hsa-miR-302a-3p, hsa-miR-302b-3p, hsa-miR-30a-5p, hsa-miR-30b-5p, hsa-miR-30c-1-3p, hsa-miR-30c-5p, hsa-miR-30d-5p, hsa-miR-30e-5p, hsa-mir-31,
hsa-miR-31-5p, hsa-miR-3177-3p, hsa-miR-32-5p, hsa-miR-320a-3p, hsa-miR-320b, hsa-miR-320d, hsa-miR-324-3p, hsa-miR-324-5p, hsa-miR-326, hsa-miR-328-3p, hsa-miR-330-3p, hsa-miR-331-3p, hsa-miR-335-5p, hsa-miR-338-3p, hsa-miR-339-5p, hsa-miR-33a-5p, hsa-miR-340-5p, hsa-miR-342-3p, hsa-miR-342-5p, hsa-miR-345-5p, hsa-miR-346, hsa-miR-34a-5p, hsa-miR-34b-3p, hsa-miR-34b-5p, hsa-miR-34c-5p,
hsa-miR-362-3p, hsa-miR-365a-3p, hsa-miR-369-5p, hsa-miR-370-3p, hsa-miR-373-3p, hsa-miR-374a-5p, hsa-miR-374b-5p, hsa-miR-375-3p, hsa-miR-378a-3p, hsa-miR-378a-5p, hsa-miR-380-5p, hsa-miR-383-5p, hsa-miR-3929, hsa-miR-421, hsa-miR-423-3p, hsa-miR-423-5p, hsa-miR-424-5p, hsa-miR-425-3p, hsa-miR-425-5p, hsa-miR-429, hsa-miR-433-3p, hsa-miR-449a, hsa-miR-449b-5p, hsa-miR-450a-5p, hsa-miR-454-3p,
hsa-miR-455-3p, hsa-miR-483-3p, hsa-miR-484, hsa-miR-485-5p, hsa-miR-498-5p, hsa-miR-499a-5p, hsa-miR-500a-5p, hsa-miR-502-5p, hsa-miR-503-5p, hsa-miR-504-5p, hsa-miR-505-3p, hsa-miR-505-5p, hsa-miR-520h, hsa-miR-524-5p, hsa-miR-532-3p, hsa-miR-532-5p, hsa-miR-542-3p, hsa-miR-542-5p, hsa-miR-548b-3p, hsa-miR-569, hsa-miR-574-5p, hsa-miR-590-3p, hsa-miR-598-3p, hsa-miR-605-5p, hsa-miR-608,
hsa-miR-612, hsa-miR-615-3p, hsa-miR-633, hsa-miR-650, hsa-miR-652-3p, hsa-miR-657, hsa-miR-671-5p, hsa-miR-675-5p, hsa-miR-7-5p, hsa-miR-708-5p, hsa-miR-744-5p, hsa-miR-760, hsa-miR-766-3p, hsa-miR-769-5p, hsa-miR-802, hsa-miR-877-3p, hsa-miR-877-5p, hsa-miR-9-3p, hsa-miR-9-5p, hsa-miR-92a-3p, hsa-miR-92b-3p, hsa-miR-93-3p, hsa-miR-93-5p, hsa-miR-935, hsa-miR-940,
hsa-miR-941, hsa-miR-96-5p, hsa-miR-98-5p, hsa-miR-99a-5p, hsa-miR-99b-3p
